# CAGUUAU

Organism: Rattus norvegicus
Source: miEAA, miRBase Seed family mature

microRNAs (1):
- rno-miR-101a-5p
